# prune belly syndrome

Organism: Xenopus tropicalis
Source: Alliance of Genome Resources disease annotations
Evidence codes: IEA electronic annotation

A syndrome that is characterized by megacystis with disorganized detrusor muscle, cryptorchidism, and thin abdominal musculature with overlying lax skin and that has material basis in homozygous mutation in the CHRM3 gene on chromosome 1q43.

Associated genes (1):
- chrm3 (cholinergic receptor, muscarinic 3): implicated via orthology, IEA based on CHRM3 (Hsa)

Identifier: DOID:0060889
Synonyms: abdominal muscle deficiency syndrome; absence of abdominal muscles with urinary tract abnormality and cryptorchidism; congenital absence of the abdominal muscles; Eagle-Barrett syndrome; EGBRS; Obrinsky syndrome
Parent terms: is a autosomal recessive disease; is a syndrome; is a Multiple Abnormalities
